Organism: Rattus norvegicus
Source: Gene Ontology annotations
Aspect: cellular component
Evidence codes: IBA biological aspect of ancestor; IDA direct assay; IEA electronic annotation; ISO sequence orthology; ISS sequence or structural similarity; TAS traceable author statement

Genes annotated directly (13):
- Cachd1 (cache domain containing 1): part of, IBA
- Cacna1a: part of, IDA PMID:16049183; IDA PMID:21611731; TAS PMID:9593738; IEA; 2 more
- Cacna1c: part of, TAS PMID:11604404; IDA PMID:16554304; IEA; IBA; 1 more
- Cacna1e: part of, IDA PMID:21611731; TAS PMID:9405717; IEA; IBA; 1 more
- Cacna1g: part of, IEA; ISS
- Cacna1s: part of, IDA PMID:7479909; IEA; IBA; ISO
- Cacna2d1: part of, IDA PMID:21611731; ISO
- Cacna2d2: part of, TAS PMID:12606261; IBA; ISO
- Cacna2d3: part of, TAS PMID:12606261; IBA
- Cacnb1: part of, IDA PMID:16049183; IDA PMID:16554304; IDA PMID:19840220; IEA; 2 more
- Cacnb2: part of, IDA PMID:16049183; IDA PMID:19840220; IDA PMID:21611731; IEA; 2 more
- Cacnb3: part of, IDA PMID:7685340; IEA; IBA; ISO
- Stac3 (SH3 and cysteine rich domain 3): part of, IEA; ISO

Genes annotated directly: part of, ISO (4):
Ryr2, Cacna2d4, Pde4d, Pde4b

Genes annotated directly: part of, IEA (5):
- Cacna1h
- Cacng4
- Cacng2
- Cacna1i
- Cacng1

Genes annotated directly: part of, IEA; IBA; ISO (4):
Cacna1b Cacna1d Cacna1f Cacnb4

Further genes annotated to more specific terms (19):
Slco6c1, Catsper2, Catsperb, Catspert, Catsperh, Ryr1, Catsper1, Fkbp1a, Cacng8, Efcab9, Catsperg, Catsperz, Catsper3, Catsperd, Hspa2, Catspere, Cacng6, Catsper4, Cacng7

GO term: voltage-gated calcium channel complex
A protein complex that forms a transmembrane channel through which calcium ions may pass in response to changes in membrane potential.
Identifier: GO:0005891
Synonyms: voltage gated calcium channel complex; voltage-dependent calcium channel complex; voltage-sensitive calcium channel complex
Parent terms: is a calcium channel complex; is a plasma membrane protein complex
Child terms with annotated genes: CatSper complex (14); ryanodine receptor complex (3); L-type voltage-gated calcium channel complex (11)
